Curated Gene Ontology annotations of one organism (part 10 of 13)
Evidence codes: EXP inferred from experiment; IDA direct assay; IEP expression pattern; IMP mutant phenotype; ISS sequence or structural similarity; NAS non-traceable author statement; ND no data; TAS traceable author statement

sphingosine kinase activity (molecular function, GO:0008481)
- Q9N0A5: enables, ISS

steroid 17-alpha-monooxygenase activity (molecular function, GO:0004508)
- CYP17A1: enables, ISS

steroid sulfotransferase activity (molecular function, GO:0050294)
- SULT1A1: enables, ISS
- SULT2A1: enables, IDA PMID:31100221

sterol 14-demethylase activity (molecular function, GO:0008398)
- CYP51A1: enables, ISS

sterol O-acyltransferase activity (molecular function, GO:0004772)
- SOAT1: enables, ISS

sterol ester esterase activity (molecular function, GO:0004771)
- LIPA (Lysosomal acid lipase/cholesteryl ester hydrolase): enables, ISS
- CES1: enables, ISS

structural constituent of bone (molecular function, GO:0008147)
- BGLAP: enables, ISS

structural constituent of cytoskeleton (molecular function, GO:0005200)
- TUBA1B: enables, ISS
- TUBB3: enables, ISS

structural constituent of muscle (molecular function, GO:0008307)
- CAPN3: enables, ISS

structural constituent of ribosome (molecular function, GO:0003735)
- RPL10: enables, ISS
- RPL10L: enables, ISS
- RPL24: enables, ISS

succinate dehydrogenase (quinone) activity (molecular function, GO:0008177)
- SDHA: enables, ISS; contributes to, ISS

sucrose:proton symporter activity (molecular function, GO:0008506)
- SLC45A3: enables, ISS

sulfate:chloride antiporter activity (molecular function, GO:0160044)
- SLC26A8: enables, ISS

sulfatide binding (molecular function, GO:0120146)
- TPP1: enables, ISS
- PPT1: enables, ISS
- CLN3: enables, ISS

sulfite oxidase activity (molecular function, GO:0008482)
- SUOX: enables, ISS

sulfotransferase activity (molecular function, GO:0008146)
- SULT1A1: enables, ISS
- SULT1C4: enables, IDA PMID:31100221
- SULT2A1: enables, IDA PMID:31100221

supercoiled DNA binding (molecular function, GO:0097100)
- HMGB1: enables, ISS
- A0A2K5U0U5: enables, ISS

superoxide dismutase activity (molecular function, GO:0004784)
- SOD1: enables, ISS
- SOD2: enables, ISS

tRNA (guanine(27)-N2)-dimethyltransferase activity (molecular function, GO:0160248)
- TRMT1L (tRNA (guanine(27)-N(2))-dimethyltransferase): enables, ISS

tRNA (uridine) methyltransferase activity (molecular function, GO:0016300)
- ALKBH8: enables, ISS

tRNA 4-demethylwyosine alpha-amino-alpha-carboxypropyltransferase activity (molecular function, GO:0102522)
- TYW2 (tRNA wybutosine-synthesizing protein 2 homolog): enables, ISS

tRNA 5-taurinomethyluridine synthase activity (molecular function, GO:0160236)
- MTO1: enables, ISS; contributes to, ISS (occurs in mitochondrion)

tRNA binding (molecular function, GO:0000049)
- ALKBH8: enables, ISS
- CARS1: enables, ISS

tRNA-specific adenosine deaminase activity (molecular function, GO:0008251)
- ADAT1: enables, ISS

tRNA-uridine aminocarboxypropyltransferase activity (molecular function, GO:0016432)
- DTWD2: enables, ISS

telomeric repeat DNA binding (molecular function, GO:0042162)
- NCL: enables, ISS
- POT1: enables, ISS

testosterone dehydrogenase (NAD+) activity (molecular function, GO:0047035)
- AKR1C4: enables, ISS

testosterone dehydrogenase (NADP+) activity (molecular function, GO:0047045)
- SRD5A2: enables, ISS
- AKR1C1: enables, ISS
- AKR1C4: enables, ISS
- HSD17B5: enables, ISS

thiamine phosphate phosphatase activity (molecular function, GO:0042131)
- G7NXZ7: enables, ISS

thiamine pyrophosphate binding (molecular function, GO:0030976)
- OGDH: enables, ISS

thiamine pyrophosphate transmembrane transporter activity (molecular function, GO:0090422)
- SLC25A19: enables, ISS

thiamine triphosphate phosphatase activity (molecular function, GO:0050333)
- THTPA: enables, ISS

thioredoxin-dependent peroxiredoxin activity (molecular function, GO:0140824)
- PRDX2 (Peroxiredoxin-2): enables, ISS

thromboxane-A synthase activity (molecular function, GO:0004796)
- TBXAS1: enables, ISS

thymidine kinase activity (molecular function, GO:0004797)
- TK2 (Thymidine kinase 2, mitochondrial): enables, ISS

thyroid hormone transmembrane transporter activity (molecular function, GO:0015349)
- SLCO1C1: enables, ISS

titin binding (molecular function, GO:0031432)
- CAPN3: enables, ISS

trans-1,2-dihydrobenzene-1,2-diol dehydrogenase activity (molecular function, GO:0047115)
- AKR1C1: enables, ISS

transcription cis-regulatory region binding (molecular function, GO:0000976)
- Q4R6H3: enables, ISS
- NANOG: enables, ISS
- SUV39H2: enables, ISS
- RFX3: enables, ISS
- AR: enables, ISS
- CDK5RAP2: enables, ISS

transcription coactivator activity (molecular function, GO:0003713)
- CNOT9: enables, ISS
- ARL2BP: enables, ISS
- DAZAP2: enables, ISS
- Q4R3D3: enables, ISS
- USP16: enables, ISS
- KAT6B: enables, ISS

transcription coactivator binding (molecular function, GO:0001223)
- Q4R658: enables, ISS

transcription coregulator activity (molecular function, GO:0003712)
- DDX1: enables, ISS

transcription corepressor activity (molecular function, GO:0003714)
- PRMT5: enables, ISS
- TBL1X: enables, ISS

transforming growth factor beta binding (molecular function, GO:0050431)
- G7PB17: enables, ISS

transforming growth factor beta receptor binding (molecular function, GO:0005160)
- Q4R461: enables, ISS

transketolase activity (molecular function, GO:0004802)
- TKTL1 (Transketolase-like protein 1): enables, ISS

translation factor activity, RNA binding (molecular function, GO:0008135)
- EIF2B3: contributes to, ISS

translation initiation factor activity (molecular function, GO:0003743)
- Q4R5G5 (Eukaryotic translation initiation factor 2 subunit 2): enables, ISS
- Q4R7N0: enables, ISS
- EIF3E: contributes to, ISS
- EIF3D: contributes to, ISS
- EIF2B3: contributes to, ISS
- EIF2B1: contributes to, ISS
- EIF3F: contributes to, ISS

translation regulator activity (molecular function, GO:0045182)
- RPL10: enables, ISS

transmembrane signaling receptor activity (molecular function, GO:0004888)
- CD3G: enables, ISS

transmembrane transporter activity (molecular function, GO:0022857)
- SLC22A6: enables, IDA PMID:15846473; enables, ISS
- SLCO1C1: enables, ISS
- SLC22A8: enables, ISS

triacylglycerol lipase activity (molecular function, GO:0004806)
- ABHD2: enables, ISS

triose-phosphate isomerase activity (molecular function, GO:0004807)
- TPI1: enables, ISS

tripeptidyl-peptidase activity (molecular function, GO:0008240)
- TPP1: enables, ISS PMID:14609438

tubulin binding (molecular function, GO:0015631)
- PPP1R42: enables, ISS
- GJA1: enables, ISS

tubulin deacetylase activity (molecular function, GO:0042903)
- SIRT2: enables, ISS

type 1 melanocortin receptor binding (molecular function, GO:0070996)
- ASIP: enables, ISS

type I transforming growth factor beta receptor binding (molecular function, GO:0034713)
- G7PB17: enables, ISS

type II transforming growth factor beta receptor binding (molecular function, GO:0005114)
- G7PB17: enables, ISS
- Q4R461: enables, ISS

type III transforming growth factor beta receptor binding (molecular function, GO:0034714)
- G7PB17: enables, ISS
- Q4R461: enables, ISS

ubiquitin binding (molecular function, GO:0043130)
- USP16: enables, ISS

ubiquitin conjugating enzyme activity (molecular function, GO:0061631)
- UBE2D3: enables, ISS

ubiquitin protein ligase activity (molecular function, GO:0061630)
- RNF220: enables, ISS
- MUL1: enables, ISS
- CBLL2 (E3 ubiquitin-protein ligase CBLL2): enables, ISS
- ZNRF4 (E3 ubiquitin-protein ligase ZNRF4): enables, ISS
- RNF133 (E3 ubiquitin-protein ligase RNF133): enables, ISS
- CBLL1: enables, ISS
- MAEA (E3 ubiquitin-protein transferase MAEA): enables, ISS
- PEX10: enables, ISS

ubiquitin protein ligase binding (molecular function, GO:0031625)
- DAZAP2: enables, ISS
- RNF40: enables, ISS
- SUMO2: enables, ISS

ubiquitin-like ligase-substrate adaptor activity (molecular function, GO:1990756)
- ASB7: enables, ISS
- DCAF12: enables, ISS

ubiquitin-modified histone reader activity (molecular function, GO:0061649)
- DNAJC2: enables, ISS
- CCDC38: enables, ISS

ubiquitin-protein transferase activity (molecular function, GO:0004842)
- TRIM5: enables, ISS
- UBE2C: contributes to, ISS
- RNF146: enables, ISS
- RNF220: enables, ISS
- UBE2D3: enables, ISS
- UBE2N: enables, ISS
- CBLL1: enables, ISS
- TNFAIP3: enables, ISS
- KATNA1 (Katanin p60 ATPase-containing subunit A1): contributes to, ISS
- UBE2G1: enables, ISS
- RNF40: contributes to, ISS

urea transmembrane transporter activity (molecular function, GO:0015204)
- AQP7: enables, ISS

uridine kinase activity (molecular function, GO:0004849)
- UCK1: enables, ISS

very-long-chain 3-oxoacyl-CoA reductase activity (molecular function, GO:0141040)
- HSD17B12: enables, ISS

very-long-chain fatty acyl-CoA dehydrogenase activity (molecular function, GO:0017099)
- ACADVL: enables, ISS

vinculin binding (molecular function, GO:0017166)
- ACTN1: enables, ISS

virus receptor activity (molecular function, GO:0001618)
- G7NXS8: NOT enables, ISS in interaction with taxon 11746

voltage-gated calcium channel activity (molecular function, GO:0005245)
- OPRM1: enables, ISS

voltage-gated channel activity (molecular function, GO:0022832)
- TMEM266: NOT enables, ISS

volume-sensitive chloride channel activity (molecular function, GO:0072320)
- TTYH1: enables, ISS

water channel activity (molecular function, GO:0015250)
- AQP7: enables, ISS

xenobiotic transmembrane transporter activity (molecular function, GO:0042910)
- ABCC1: enables, ISS
- SLC22A6: enables, ISS
- SLC22A8: enables, ISS

xylosylprotein 4-beta-galactosyltransferase activity (molecular function, GO:0046525)
- Q4R5X4: enables, ISS

zinc efflux transmembrane transporter activity (molecular function, GO:0022883)
- SLC39A9: enables, ISS

zinc ion binding (molecular function, GO:0008270)
- NUDT12: enables, ISS
- THAP1: enables, ISS
- RGN: enables, ISS
- QPCTL: enables, ISS
- TIMP3 (Metalloproteinase inhibitor 3): enables, ISS
- SOD1: enables, ISS
- ALKBH8: enables, ISS
- GLO1: enables, ISS
- USP16: enables, ISS
- GTF2B: enables, ISS
- MT3: enables, ISS
- G7NZK8: enables, ISS
- MT2: enables, ISS
- ALAD: enables, ISS
- G7PZZ9: enables, ISS

zinc ion transmembrane transporter activity (molecular function, GO:0005385)
- SLC39A9: enables, ISS
- SLC39A12: enables, ISS

zinc:proton antiporter activity (molecular function, GO:0140826)
- SLC30A1: enables, ISS

1-alkyl-2-acetylglycerophosphocholine esterase complex (cellular component, GO:0008247)
- PAFAH1B1: part of, ISS

9+2 motile cilium (cellular component, GO:0097729)
- IQUB: located in, ISS

A axonemal microtubule (cellular component, GO:0097649)
- CFAP206: colocalizes with, ISS

AMPA glutamate receptor complex (cellular component, GO:0032281)
- GRIA2: part of, ISS
- GRIA3: part of, ISS
- GRIA1: part of, ISS
- CACNG3: part of, ISS
- GRIA4: part of, ISS

AP-type membrane coat adaptor complex (cellular component, GO:0030119)
- AP5M1: part of, ISS

ASAP complex (cellular component, GO:0061574)
- RNPS1: part of, ISS

BLOC-1 complex (cellular component, GO:0031083)
- BLOC1S2: part of, ISS

BLOC-3 complex (cellular component, GO:0031085)
- HPS1: part of, ISS

BORC complex (cellular component, GO:0099078)
- BLOC1S2: part of, ISS

CCR4-NOT complex (cellular component, GO:0030014)
- CNOT9: part of, ISS
- CNOT10 (CCR4-NOT transcription complex subunit 10): part of, ISS

Cajal body (cellular component, GO:0015030)
- LSG1: located in, ISS
- SMN1: located in, ISS

CatSper complex (cellular component, GO:0036128)
- CATSPERG (Cation channel sperm-associated auxiliary subunit gamma): part of, ISS
- CATSPERD: part of, ISS

Cul3-RING ubiquitin ligase complex (cellular component, GO:0031463)
- KATNA1: part of, ISS

Cul4-RING E3 ubiquitin ligase complex (cellular component, GO:0080008)
- DCAF12: part of, ISS

Cul5-RING ubiquitin ligase complex (cellular component, GO:0031466)
- ASB7: part of, ISS

Cul7-RING ubiquitin ligase complex (cellular component, GO:0031467)
- SKP1: part of, ISS

DSIF complex (cellular component, GO:0032044)
- SUPT4H1 (Transcription elongation factor SPT4): part of, ISS

EARP complex (cellular component, GO:1990745)
- EIPR1: colocalizes with, ISS

EMC complex (cellular component, GO:0072546)
- EMC7: part of, ISS

ESC/E(Z) complex (cellular component, GO:0035098)
- RBBP7: part of, ISS
- EZH2: part of, ISS

FAR/SIP/STRIPAK complex (cellular component, GO:0090443)
- STRIP1: part of, ISS

FHF complex (cellular component, GO:0070695)
- AKTIP: part of, ISS

Fc-gamma receptor III complex (cellular component, GO:0033001)
- FCER1G: part of, ISS

GABA-A receptor complex (cellular component, GO:1902711)
- GABRA1: part of, ISS

GAIT complex (cellular component, GO:0097452)
- RPL13A: part of, ISS

GARP complex (cellular component, GO:0000938)
- EIPR1: colocalizes with, ISS

GATOR2 complex (cellular component, GO:0061700)
- SESN1: colocalizes with, ISS

Gemini of Cajal bodies (cellular component, GO:0097504)
- SMN1: located in, ISS

Golgi apparatus (cellular component, GO:0005794)
- TPP1: located in, ISS
- SPATA16: located in, ISS
- ACTL7A: located in, ISS; colocalizes with, ISS
- ATL1: located in, ISS
- PRNP: located in, ISS
- PPT1: located in, ISS
- Q4R5X4: located in, ISS
- MYOC: located in, ISS
- APP: located in, ISS
- RAB8A: located in, ISS
- OPTN: located in, ISS
- ZDHHC13: located in, ISS
- PREPL: located in, ISS
- FKTN: located in, ISS
- GANAB: located in, ISS
- PSEN1: located in, ISS
- PRMT5: located in, ISS
- SGCE (Epsilon-sarcoglycan): located in, ISS
- GARIN4: located in, ISS
- CLN3: located in, ISS
- ARSL: located in, ISS
- Q4R7R0: located in, ISS
- VPS13A: located in, ISS
- CDK5RAP2: located in, ISS
- TLR2: located in, ISS

Golgi cis cisterna membrane (cellular component, GO:1990674)
- ATL1: located in, ISS

Golgi lumen (cellular component, GO:0005796)
- SDF4 (45 kDa calcium-binding protein): located in, ISS

Golgi membrane (cellular component, GO:0000139)
- DHCR24: located in, ISS
- TMEM59: located in, ISS
- ITM2B: located in, ISS
- ATL1: located in, ISS
- MGAT4A: located in, ISS
- PTGES2: located in, ISS
- TPTE2: located in, ISS
- TPST2: located in, ISS
- ARFGAP3: is active in, ISS
- ZDHHC13: located in, ISS
- PLD3: located in, ISS
- FKTN: located in, ISS
- PSEN1: located in, ISS
- SLC9A8: located in, ISS
- RNF125: located in, ISS
- RAB2A: located in, ISS
- CLN3: located in, ISS
- ARF1: located in, ISS
- SLC30A1: located in, ISS

Golgi stack (cellular component, GO:0005795)
- CLN3: located in, ISS

Golgi-associated vesicle (cellular component, GO:0005798)
- APP: located in, ISS

Golgi-associated vesicle membrane (cellular component, GO:0030660)
- ITM2B: located in, ISS
- ZDHHC13: located in, ISS

H zone (cellular component, GO:0031673)
- Q4R8B2: located in, ISS

HULC complex (cellular component, GO:0033503)
- RNF40: part of, ISS

I band (cellular component, GO:0031674)
- Q4R8B2: located in, ISS

INTAC complex (cellular component, GO:0160232)
- INTS10: part of, ISS
- INTS9: part of, ISS
- INTS12: part of, ISS

MICOS complex (cellular component, GO:0061617)
- MICOS13: part of, ISS

MLL1 complex (cellular component, GO:0071339)
- TAF7 (Transcription initiation factor TFIID subunit 7): part of, ISS

MOZ/MORF histone acetyltransferase complex (cellular component, GO:0070776)
- KAT6B: part of, ISS

Mon1-Ccz1 complex (cellular component, GO:0035658)
- MON1B (Vacuolar fusion protein MON1 homolog B): part of, ISS
- MON1A: part of, ISS

Mre11 complex (cellular component, GO:0030870)
- MRE11: part of, ISS

NatC complex (cellular component, GO:0031417)
- NAA35: part of, ISS

Ndc80 complex (cellular component, GO:0031262)
- NDC80: part of, ISS

NuA4 histone acetyltransferase complex (cellular component, GO:0035267)
- ACTL6A (Actin-like protein 6A): part of, ISS

NuRD complex (cellular component, GO:0016581)
- RBBP7: part of, ISS

P granule (cellular component, GO:0043186)
- HENMT1: located in, ISS
- MAEL: located in, ISS

P-body (cellular component, GO:0000932)
- CNOT9: located in, ISS
- TRIM5: located in, ISS
- PSMA4 (Proteasome subunit alpha type-4): located in, ISS
- PSMC2: located in, ISS
- YTHDF2: located in, ISS
- APOBEC3G: located in, ISS

PCNA-p21 complex (cellular component, GO:0070557)
- PCNA: part of, ISS

PML body (cellular component, GO:0016605)
- SUMO2: located in, ISS

RNA N6-methyladenosine methyltransferase complex (cellular component, GO:0036396)
- CBLL1: part of, ISS

SCF ubiquitin ligase complex (cellular component, GO:0019005)
- FBXO25: part of, ISS
- SKP1: part of, ISS
- FBXO27: part of, ISS

SMN complex (cellular component, GO:0032797)
- SMN1: part of, ISS

SMN-Sm protein complex (cellular component, GO:0034719)
- SMN1: part of, ISS
- SNRPD1: part of, ISS

Schmidt-Lanterman incisure (cellular component, GO:0043220)
- SIRT2: located in, ISS

Smc5-Smc6 complex (cellular component, GO:0030915)
- EID3 (EP300-interacting inhibitor of differentiation 3): part of, ISS

T-tubule (cellular component, GO:0030315)
- CAPN3: located in, ISS

TOM complex (cellular component, GO:0140596)
- MUL1: part of, ISS

U1 snRNP (cellular component, GO:0005685)
- SNRPD1: part of, ISS

U2-type catalytic step 1 spliceosome (cellular component, GO:0071006)
- EIF4A3: part of, ISS

U2-type catalytic step 2 spliceosome (cellular component, GO:0071007)
- SNRPA1: part of, ISS
- SNRPD1: part of, ISS

U2-type post-mRNA release spliceosomal complex (cellular component, GO:0071008)
- TFIP11: part of, ISS

U2-type precatalytic spliceosome (cellular component, GO:0071005)
- PRPF38A: part of, ISS
- CWC27 (Spliceosome-associated protein CWC27 homolog): part of, ISS
- SNU13: part of, ISS
- SNRPD1: part of, ISS

U2-type spliceosomal complex (cellular component, GO:0005684)
- SNRPA1: part of, ISS
- SNRPD1: part of, ISS

U4 snRNP (cellular component, GO:0005687)
- SNRPD1: part of, ISS

U4/U6 x U5 tri-snRNP complex (cellular component, GO:0046540)
- SNU13: part of, ISS
- SNRPD1: part of, ISS

U4atac snRNP (cellular component, GO:0005690)
- SNU13: part of, ISS

UBC13-MMS2 complex (cellular component, GO:0031372)
- UBE2N: part of, ISS

VCP-NPL4-UFD1 AAA ATPase complex (cellular component, GO:0034098)
- RNF125: part of, ISS

WASH complex (cellular component, GO:0071203)
- CAPZA1: part of, ISS

Z disc (cellular component, GO:0030018)
- CAPN3: located in, ISS
- DNAJB6 (DnaJ homolog subfamily B member 6): located in, ISS

acrosomal membrane (cellular component, GO:0002080)
- G7PTQ5: located in, ISS

acrosomal vesicle (cellular component, GO:0001669)
- PRSS37: located in, ISS
- ACTRT1: located in, ISS
- ACTL7A: located in, ISS
- SPINK2: located in, ISS
- DPEP3: located in, ISS
- PLCZ1: located in, ISS
- CABS1: located in, ISS
- SLC9A8: located in, ISS
- FAM220A (Protein FAM220A): located in, ISS

actin cytoskeleton (cellular component, GO:0015629)
- ACTB: located in, ISS

actin filament (cellular component, GO:0005884)
- G7P4P6: colocalizes with, ISS
- HCK: colocalizes with, ISS

adherens junction (cellular component, GO:0005912)
- Q4R3D3: located in, ISS

aggresome (cellular component, GO:0016235)
- PSEN1: located in, ISS

anaphase-promoting complex (cellular component, GO:0005680)
- UBE2C: part of, ISS

anchoring junction (cellular component, GO:0070161)
- ACTN1: located in, ISS
- GJA1: located in, ISS
- RAP1B: located in, ISS
- CXCR4: located in, ISS

apical part of cell (cellular component, GO:0045177)
- G7PZZ9: located in, ISS

apical plasma membrane (cellular component, GO:0016324)
- ATP6V1E1 (V-type proton ATPase subunit E 1): located in, ISS
- CTSB: located in, ISS
- GJA1: located in, ISS
- CFTR: located in, ISS
- KL: located in, ISS
- SLC9A8: located in, ISS
- CTSK: located in, ISS
- ATP1B1 (Sodium/potassium-transporting ATPase subunit beta-1): located in, ISS
- CYP4F45: located in, ISS

aryl hydrocarbon receptor complex (cellular component, GO:0034751)
- HSP90AB1: part of, ISS

autolysosome (cellular component, GO:0044754)
- CLN3: located in, ISS

autophagosome (cellular component, GO:0005776)
- CALCOCO2: located in, ISS

axon (cellular component, GO:0030424)
- PPT1: located in, ISS
- GRIK2: located in, IDA PMID:11698586
- APP: located in, ISS
- GRIK5 (Glutamate receptor): located in, IDA PMID:11698586
- ATCAY: located in, ISS
- ALDH1A1: located in, ISS
- G7NZK8: located in, ISS
- SEPTIN4: located in, ISS
- CCK: located in, ISS PMID:15152034
- OPRM1: located in, ISS
- VIM: located in, ISS

axonal growth cone (cellular component, GO:0044295)
- RTN4R: located in, ISS

axonemal A tubule inner sheath (cellular component, GO:0160111)
- MNS1: is active in, ISS
- TEKTIP1: is active in, ISS
- TEKT2: is active in, ISS
- TEKT5: is active in, ISS
- RIBC1: is active in, ISS
- CFAP68: is active in, ISS

axonemal B tubule inner sheath (cellular component, GO:0160112)
- CFAP52: is active in, ISS

axonemal doublet microtubule (cellular component, GO:0097545)
- CFAP100: located in, ISS

axonemal dynein complex (cellular component, GO:0005858)
- DNAI3: part of, ISS
- DNAI7: part of, ISS

axonemal microtubule (cellular component, GO:0005879)
- MNS1: located in, ISS
- SAXO1: located in, ISS
- CFAP52: located in, ISS
- TEKTIP1: located in, ISS
- TEKT2: located in, ISS

axoneme (cellular component, GO:0005930)
- TTLL10: located in, ISS
- MNS1: located in, ISS
- CCDC181: located in, ISS
- DRC1: located in, ISS
- CFAP91: located in, ISS
- BBOF1: located in, ISS
- CFAP206: located in, ISS
- DNALI1: located in, ISS
- CFAP68: located in, ISS
- CFAP70: located in, ISS

basal plasma membrane (cellular component, GO:0009925)
- SLC22A6: located in, ISS

basolateral plasma membrane (cellular component, GO:0016323)
- BEST1: located in, ISS
- ABCC1: located in, ISS
- SLC6A13: located in, ISS
- SLC22A6: located in, IDA PMID:15846473; located in, ISS
- PIANP (PILR alpha-associated neural protein): located in, ISS
- MLC1: located in, ISS
- SLC30A1: located in, ISS

beta-catenin destruction complex (cellular component, GO:0030877)
- Q4R3D3: part of, ISS

beta-catenin-TCF7L2 complex (cellular component, GO:0070369)
- Q4R3D3: part of, ISS

bicellular tight junction (cellular component, GO:0005923)
- ACTN1: located in, ISS

box C/D methylation guide snoRNP complex (cellular component, GO:0031428)
- NOP56: part of, ISS
- NOP58: part of, ISS

branched-chain alpha-ketoacid dehydrogenase complex (cellular component, GO:0160157)
- BCKDHA: part of, ISS

brush border (cellular component, GO:0005903)
- G7NZK8: located in, ISS

calcium channel complex (cellular component, GO:0034704)
- MICU1: part of, ISS

catalytic step 2 spliceosome (cellular component, GO:0071013)
- RBMX: part of, ISS

catenin complex (cellular component, GO:0016342)
- Q4R3D3: part of, ISS

caveola (cellular component, GO:0005901)
- MLC1: located in, ISS
- CLN3: located in, ISS

cell body (cellular component, GO:0044297)
- G7PAP7: located in, ISS (part of mesenchymal stem cell)
- G7PMI2: located in, ISS (part of mesenchymal stem cell)
- SYNDIG1: located in, ISS

cell cortex (cellular component, GO:0005938)
- Q4R3D3: located in, ISS
- SPIRE1: located in, ISS

cell junction (cellular component, GO:0030054)
- Q4R3D3: located in, ISS

cell leading edge (cellular component, GO:0031252)
- ACTN1: located in, ISS

cell periphery (cellular component, GO:0071944)
- Q4R3D3: located in, ISS
- NHERF1: located in, ISS

cell projection (cellular component, GO:0042995)
- LAPTM4B: located in, ISS

cell surface (cellular component, GO:0009986)
- G7PGY1: located in, ISS
- CALR: located in, ISS
- KLRK1: located in, ISS
- APP: located in, ISS
- MBL2 (Mannose-binding protein C): located in, ISS
- HCST (Hematopoietic cell signal transducer): located in, ISS
- Q95K97: located in, ISS; is active in, ISS
- C1R: located in, ISS
- RTN4R: located in, ISS
- CD38 (ADP-ribosyl cyclase/cyclic ADP-ribose hydrolase 1): located in, EXP PMID:15383153
- IL2RB: located in, ISS
- LPAR2 (Lysophosphatidic acid receptor 2): located in, ISS

cell-cell junction (cellular component, GO:0005911)
- Q4R3D3: located in, ISS
- RAP1B: located in, ISS

cellular_component (cellular component, GO:0005575)
- QtsA-12155: is active in, ND
- Q8HXC0: is active in, ND

centriole (cellular component, GO:0005814)
- AGBL2: located in, ISS
- SAXO1: located in, ISS
- ATXN10: located in, ISS
- KIF3A: located in, ISS
- POC5: located in, ISS
- CEP44: located in, ISS
- CEP63: located in, ISS
- SIRT2: located in, ISS

centrosome (cellular component, GO:0005813)
- YPEL5: colocalizes with, ISS
- GNAI2: located in, ISS
- ODF2 (Outer dense fiber protein 2): located in, ISS
- PPP1R42: located in, ISS
- CCDC38: located in, ISS
- Q4R3D3: located in, ISS
- USP50: located in, ISS
- RAB8A: located in, ISS
- KIF25: located in, IDA PMID:28263957
- POC5: located in, ISS
- TP53: located in, ISS
- CEP44: located in, ISS
- CCDC116 (Coiled-coil domain-containing protein 116): located in, ISS
- CDK5RAP2: located in, ISS
- DZANK1: located in, ISS
- CEP63: located in, ISS
- TENT5C: located in, ISS
- SIRT2: located in, ISS

chaperonin-containing T-complex (cellular component, GO:0005832)
- TCP1: part of, ISS
- CCT3: part of, ISS
- CCT8: part of, ISS
- CCT5: part of, ISS
- CCT2: part of, ISS

chromatin (cellular component, GO:0000785)
- HNRNPK: located in, ISS
- SIRT6: located in, ISS
- AR: located in, ISS
- Pou5f1: located in, ISS
- ZNF827: located in, ISS
- A0A2K5U0U5: located in, ISS
- PCNA: located in, ISS

chromocenter (cellular component, GO:0010369)
- SOX30: located in, ISS

chromosome (cellular component, GO:0005694)
- RTF2: located in, ISS
- SYCE1 (Synaptonemal complex central element protein 1): located in, ISS
- ASB7: located in, ISS
- FH: located in, ISS
- MRE11: located in, ISS
- TNP2: located in, ISS
- SPATA22 (Spermatogenesis-associated protein 22): located in, ISS
- SYCP3 (Synaptonemal complex protein 3): located in, ISS
- HORMAD1: located in, ISS
- DYNLL1: located in, ISS
- GTF2B: located in, ISS
- MEIOB: located in, ISS
- UFL1: located in, ISS
- SIRT6: located in, ISS
- HMGB1: located in, ISS
- RCCD1 (RCC1 domain-containing protein 1): located in, ISS
- ZNF512: located in, ISS
- SIRT2: located in, ISS
- TERF2IP: located in, ISS

chromosome, centromeric region (cellular component, GO:0000775)
- SYCP3: located in, ISS
- CENPT: located in, ISS

chromosome, telomeric region (cellular component, GO:0000781)
- STN1: located in, ISS
- ZNF827: located in, ISS
- POT1: located in, ISS
- TERF2IP: located in, ISS

ciliary basal body (cellular component, GO:0036064)
- AGBL2: located in, ISS
- SAXO1: located in, ISS
- ATXN10: located in, ISS
- RAB8A: located in, ISS
- BBOF1: located in, ISS
- DAW1: located in, ISS
- CFAP206: located in, ISS

cilium (cellular component, GO:0005929)
- TTLL10: located in, ISS
- HYLS1: located in, ISS
- CCDC181: located in, ISS
- RAB8A: located in, ISS; colocalizes with, ISS
- DAW1: located in, ISS
- KIF3A: located in, ISS
- IFT56: located in, ISS
- FFAR4: located in, ISS
- DNAI7: located in, ISS
- CFAP68: located in, ISS

cis-Golgi network (cellular component, GO:0005801)
- Q4R3C4: located in, ISS
- FKTN: located in, ISS

clathrin-coated endocytic vesicle (cellular component, GO:0045334)
- LMBRD1: part of, ISS

clathrin-coated vesicle (cellular component, GO:0030136)
- MLC1: NOT located in, ISS
- CLVS2: located in, ISS
- LMBRD1: located in, ISS

cleavage body (cellular component, GO:0071920)
- DDX1: located in, ISS

cleavage furrow (cellular component, GO:0032154)
- SPIRE1: located in, ISS; colocalizes with, ISS

complement component C1 complex (cellular component, GO:0005602)
- C1R: part of, ISS

connexin complex (cellular component, GO:0005922)
- GJA1: part of, ISS

cortical granule (cellular component, GO:0060473)
- CALR: located in, ISS

cytolytic granule (cellular component, GO:0044194)
- CALR: located in, ISS

cytolytic granule membrane (cellular component, GO:0101004)
- ARL8B: located in, ISS

Organism: Macaca fascicularis
